Curated Gene Ontology annotations of one organism
Evidence codes: IDA direct assay

antimicrobial humoral immune response mediated by antimicrobial peptide (biological process, GO:0061844)
- P55897 (Histone H2A): involved in, IDA PMID:8573171

killing of cells of another organism (biological process, GO:0031640)
- P55897: involved in, IDA in interaction with taxon 1423 PMID:8573171; involved in, IDA in interaction with taxon 1280 PMID:8573171; involved in, IDA in interaction with taxon 1309 PMID:8573171

Organism: Bufo gargarizans
